Organism: Oryza sativa
Source: Plant Cell Marker DataBase
Tissue: root

Markers, experimental evidence (38):
- LOC4342378 (protein PELPK1): PMID 32943451, 33824350
- LOC4331397 (short-chain dehydrogenase TIC 32 B, chloroplastic): PMID 32943451, 33824350
- LOC4333289 (protein DETOXIFICATION 40): PMID 32943451, 33824350
- LOC4342528 (non-specific lipid transfer protein GPI-anchored 5): PMID 32943451, 33824350
- LOC107276011 (UDP-glycosyltransferase 89B2): PMID 32943451, 33824350
- LOC4328065 (transcription factor MYB8): PMID 32943451, 33824350
- LOC107277777 (momilactone A synthase-like): PMID 32943451, 33824350
- LOC4343462 (aspartic proteinase nepenthesin-1): PMID 32943451, 33824350
- LOC_Os03g05290: PMID 18037610
- LOC4334981 (L-type lectin-domain containing receptor kinase IX.1): PMID 32943451, 33824350
- LOC4341096 (protein DETOXIFICATION 16): PMID 32943451, 33824350
- LOC4326500 (senescence-specific cysteine protease SAG39): PMID 32943451, 33824350
- LOC4346129 (nucleotide pyrophosphatase/phosphodiesterase): PMID 32943451, 33824350
- LOC4324329 (glycine-rich cell wall structural protein 2-like): PMID 32943451, 33824350
- LOC4343813 (protein PELPK1): PMID 32943451, 33824350
- LOC4343321 (anthocyanidin 3-O-glucosyltransferase 6): PMID 32943451, 33824350
- Os09g0518750: PMID 32943451, 33824350
- LOC4325559 (uncharacterized LOC4325559): PMID 32943451, 33824350
- LOC4325264 (GDSL esterase/lipase At5g45910): PMID 32943451, 33824350
- LOC4324664 (transcription repressor MYB5): PMID 32943451, 33824350
- LOC4336268 (BIIDXI-like protein At5g11420): PMID 32943451, 33824350
- LOC4328197 (uncharacterized LOC4328197): PMID 32943451, 33824350
- LOC4334944 (uncharacterized LOC4334944): PMID 32943451, 33824350
- LOC4335390 (germin-like protein 8-14): PMID 32943451, 33824350
- LOC4350569 (omega-hydroxypalmitate O-feruloyl transferase): PMID 32943451, 33824350
- LOC4341235 (uncharacterized LOC4341235): PMID 32943451, 33824350
- LOC4334399 (non-specific lipid transfer protein GPI-anchored 5): PMID 32943451, 33824350
- LOC4333545 (cationic amino acid transporter 1): PMID 32943451, 33824350
- LOC4343701 (hypothetical protein At1g04090): PMID 32943451, 33824350
- LOC4336012 (sugar transport protein MST1-like): PMID 32943451, 33824350
- LOC4337453 (casparian strip membrane protein 1-like): PMID 31484684
- LOC4347195 (uncharacterized LOC4347195): PMID 32943451, 33824350
- LOC9266868 (uncharacterized LOC9266868): PMID 32943451, 33824350
- LOC4333287 (protein DETOXIFICATION 40): PMID 32943451, 33824350
- LOC4334260 (transcription factor RAX3): PMID 32943451, 33824350
- Os10g0518000: PMID 32943451, 33824350
- LOC4337839 (triacylglycerol lipase OBL1): PMID 32943451, 33824350
- LOC4337818 (1-aminocyclopropane-1-carboxylate oxidase): PMID 32943451, 33824350

Markers, scrna-seq evidence (346):
gp1 LOC107275853 LOC107276247 LOC107276377 LOC107276925 LOC107277142 LOC107277424 LOC107277486 LOC107277534 LOC112935992 LOC112935994 LOC112936178 LOC112938581 LOC112938623 LOC136351154 LOC136353595 LOC4323909 LOC4324068 LOC4324077 LOC4324133 LOC4324166 LOC4324357 LOC4324540 LOC4324583 LOC4324612
LOC4324706 LOC4324757 LOC4324791 LOC4324857 LOC4324985 LOC4325161 LOC4325182 LOC4325200 LOC4325318 LOC4325395 LOC4325432 LOC4325584 LOC4325642 LOC4325643 LOC4325649 LOC4325700 LOC4325847 LOC4325949 LOC4326253 LOC4326487 LOC4326611 LOC4326625 LOC4326667 LOC4326893 LOC4326910
LOC4327377 LOC4327460 LOC4327476 LOC4327485 LOC4327522 LOC4327604 LOC4327666 LOC4327727 LOC4327831 LOC4328132 LOC4328590 LOC4328679 LOC4328696 LOC4328743 LOC4328899 LOC4329091 LOC4329179 LOC4329194 LOC4329329 LOC4329386 LOC4329427 LOC4329459 LOC4329544 LOC4329585 LOC4329601
LOC4329711 LOC4329943 LOC4330006 LOC4330088 LOC4330221 LOC4330252 LOC4330341 LOC4330369 LOC4330431 LOC4330447 LOC4330595 LOC4330656 LOC4330663 LOC4330750 LOC4330867 LOC4331202 LOC4331328 LOC4331493 LOC4331750 LOC4331884 LOC4331949 LOC4332204 LOC4332236 LOC4332276 LOC4332382
LOC4332654 LOC4332658 LOC4332701 LOC4332926 LOC4332948 LOC4332954 LOC4333264 LOC4333291 LOC4333667 LOC4333669 LOC4333821 LOC4333874 LOC4333955 LOC4333962 LOC4334401 LOC4334402 LOC4334594 LOC4334789 LOC4335223 LOC4335624 LOC4335718 LOC4335878 LOC4335980 LOC4335990 LOC4335993
LOC4336001 LOC4336202 LOC4336442 LOC4336500 LOC4336529 LOC4336665 LOC4336750 LOC4336834 LOC4336852 LOC4336875 LOC4336934 LOC4337184 LOC4337254 LOC4337285 LOC4337343 LOC4337458 LOC4337593 LOC4337600 LOC4337636 LOC4337718 LOC4337731 LOC4337890 LOC4337912 LOC4338007 LOC4338032
LOC4338163 LOC4338204 LOC4338232 LOC4338635 LOC4338655 LOC4338675 LOC4338845 LOC4339131 LOC4339201 LOC4339409 LOC4339435 LOC4339529 LOC4339680 LOC4339706 LOC4339737 LOC4339738 LOC4339966 LOC4339989 LOC4340064 LOC4340115 LOC4340124 LOC4340194 LOC4340476 LOC4340625 LOC4340656
LOC4340783 LOC4340904 LOC4341031 LOC4341168 LOC4341427 LOC4341785 LOC4341880 LOC4341910 LOC4341921 LOC4341947 LOC4342075 LOC4342107 LOC4342108 LOC4342315 LOC4342317 LOC4342377 LOC4342859 LOC4343098 LOC4343412 LOC4343574 LOC4343580 LOC4343609 LOC4343616 LOC4343798 LOC4343888
LOC4344010 LOC4344199 LOC4344268 LOC4344485 LOC4344489 LOC4344646 LOC4344662 LOC4344739 LOC4345134 LOC4345156 LOC4345306 LOC4345385 LOC4345414 LOC4345477 LOC4345580 LOC4345701 LOC4345755 LOC4346042 LOC4346250 LOC4346254 LOC4346484 LOC4346518 LOC4346610 LOC4346827 LOC4346868
LOC4346994 LOC4346996 LOC4347070 LOC4347111 LOC4347179 LOC4347243 LOC4347248 LOC4347249 LOC4347255 LOC4347418 LOC4347444 LOC4347684 LOC4347927 LOC4348078 LOC4348105 LOC4348108 LOC4348259 LOC4348304 LOC4348445 LOC4348504 LOC4348634 LOC4348639 LOC4348947 LOC4348974 LOC4349132
LOC4349138 LOC4349217 LOC4349267 LOC4349369 LOC4349817 LOC4349881 LOC4349930 LOC4349932 LOC4350476 LOC4350564 LOC4350568 LOC4350712 LOC4351442 LOC4351505 LOC4351537 LOC4351606 LOC4351675 LOC4351729 LOC4351742 LOC4351819 LOC4351875 LOC4351882 LOC4352329 LOC4352335 LOC4352618
LOC4352685 LOC4352751 LOC4352887 LOC4352897 LOC4352917 LOC9266352 LOC9266680 LOC9266962 LOC9267088 LOC9267349 LOC9267389 LOC9267539 LOC9267617 LOC9267892 LOC9268153 LOC9268640 LOC9268870 LOC9269133 LOC9269178 LOC9269286 LOC9269489 LOC9270250 LOC9270374 LOC9270378 LOC9270699
LOC9272186 LOC9272230 LOC9272243 LOC9272450 LOC9272536 NAC077 NSHB2 OCPI2 Os01g0112600 Os01g0615050 Os01g0725000 Os01g0740700 Os01g0795700 Os01g0959750 Os02g0663900 Os02g0772200 Os02g0787700 Os02g0801200 Os03g0733200 Os04g0352066 Os04g0435000 Os04g0556400 Os04g0654500 Os05g0368100 Os05g0395400
Os06g0146900 Os06g0158850 Os06g0249350 Os06g0259901 Os07g0587300 Os08g0203201 Os08g0501900 Os08g0540900 Os09g0427125 Os09g0515550 Os10g0490900 Os11g0147150 Os11g0236932 Os11g0238400 Os12g0225900 Os12g0637700 OsCslA6 OsFbox176 OSJNBa0093O08.1 OsRLCK215 UNP1

Cell type: exodermis, root
Plant Ontology: PO:0005772
